# Catalytic complex

Organism: Homo sapiens
Source: Enrichr library Jensen COMPARTMENTS
Set type: proteins located in a subcellular compartment
Resource: http://compartments.jensenlab.org/

Genes (997):
ABAT, ABCA2, ABCA7, ABCB6, ABCB8, ABCD4, ABCF2, ABCG5, ABCG8, ABTB1, ABTB2, ABTB3, ACTB, ACTL6A, ACTR5, ACTR8, ACVR1, ACVR1B, ACVR1C, ADAT2, AEBP2, AGL, AKAP4, AMFR, ANAPC1,
ANAPC10, ANAPC11, ANAPC13, ANAPC15, ANAPC16, ANAPC2, ANAPC4, ANAPC5, ANAPC7, ANKIB1, ARIH1, ARIH2, ASB10, ASB14, ASB15, ASB16, ASB18, ASB2, ASB3, ASB4, ASH2L, ATG13, ATG14, ATG3, ATP12A,
ATP1A1, ATP1A2, ATP1A3, ATP1A4, ATP1B1, ATP1B2, ATP1B3, ATP1B4, ATP2A2, ATP4B, ATXN7, ATXN7L3, AUP1, BABAM2, BACC1, BACH1, BACH2, BARD1, BCCIP, BCKDHA, BCKDHB, BCKDK, BCL2L11, BCS1L, BECN1,
BMI1, BRAP, BRCA1, BRCC3, BRD1, BRD8, BRMS1, BRMS1L, BRPF1, BRPF3, BTBD1, BTBD16, BTBD18, BTBD2, BTBD3, BTBD6, BTBD9, BTRC, BUB1B, C10orf120, CAB39, CACUL1, CAND1, CASP10, CASP8,
CBLL1, CBR4, CBX2, CBX4, CBX5, CBX7, CBX8, CCIN, CCNA1, CCNA2, CCNC, CCND1, CCND2, CCND3, CCNE1, CCNE2, CCNF, CCNH, CCNK, CCNL1, CCNL2, CCNQ, CCNT1, CCNT2, CCNY,
CDC16, CDC23, CDC26, CDC27, CDC73, CDK12, CDK13, CDK14, CDK2, CDK4, CDK6, CDK7, CDK9, CDKN1A, CDKN1B, CDKN2D, CFLAR, CHD3, CHD4, CHD5, CHD8, CHM, CHML, CHRAC1, CHUK,
CKS1B, CKS1BP7, CKS2, CLP1, CNEP1R1, COMMD1, COXFA4, CRBN, CRCP, CREBBP, CSNK2A1, CTDNEP1, CTDP1, CTR9, CUL1, CUL2, CUL3, CUL4A, CUL4B, CUL5, CUL7, CUL9, CXXC1, CYBA, CYBB,
CYC1, CYCS, DAD1, DBT, DCAF10, DCAF11, DCAF12, DCAF13, DCAF16, DCAF17, DCAF4, DCAF5, DCAF6, DCAF7, DCAF8, DCTN1, DCTN2, DCTN4, DCUN1D1, DCUN1D2, DCUN1D3, DCUN1D4, DCUN1D5, DDB1, DDB2,
DDOST, DGCR8, DHTKD1, DISC1, DLAT, DLD, DLST, DMAP1, DNAH1, DNAH10, DNAH11, DNAH12, DNAH14, DNAH17, DNAH2, DNAH3, DNAH5, DNAH6, DNAH7, DNAH8, DNAH9, DNAI1, DNAI2, DNAL4, DNALI1,
DNHD1, DNTTIP1, DPM1, DPM2, DPM3, DPY30, DR1, DROSHA, DTL, DYDC1, DYDC2, DYNC1H1, DYNC1I1, DYNC1I2, DYNC1LI1, DYNC1LI2, DYNC2H1, DYNC2LI1, DYNLL1, DYNLL2, DYNLRB1, DYNLRB2, DYNLT1, DYNLT2, DYNLT3,
DYRK2, E2F6, ECD, EEA1, EED, ELOB, ELOC, ELP1, ELP2, ELP3, ELP4, ENC1, ENG, ENO1, ENO2, ENO3, ENO4, ENY2, EP300, EP400, EPC1, EPC2, ERC1, ERCC1, ERCC2,
ERCC3, ERCC4, ERCC8, ERN1, EZH1, EZH2, F3, F7, FADD, FARSA, FARSB, FBH1, FBXL12, FBXL15, FBXL19, FBXL2, FBXL22, FBXL3, FBXL4, FBXL5, FBXL7, FBXO10, FBXO11, FBXO15, FBXO17,
FBXO2, FBXO21, FBXO24, FBXO25, FBXO27, FBXO31, FBXO32, FBXO39, FBXO4, FBXO44, FBXO6, FBXO7, FBXO8, FBXO9, FBXW11, FBXW4, FBXW5, FBXW7, FBXW8, FNTA, FNTB, FOXRED1, FXYD1, FXYD2, GAN,
GATAD2A, GATAD2B, GCLC, GCLM, GCSH, GLDC, GLMN, GM2A, GMCL1, GMPR, GMPR2, GNA12, GNA13, GNA14, GNA15, GNAI1, GNAI2, GNAI3, GNAO1, GNAS, GNAT1, GNAT2, GNAT3, GNAZ, GNB1,
GNG10, GNG11, GNG12, GNG13, GNG2, GNG3, GNG4, GNG5, GNG7, GNG8, GNGT1, GNGT2, GOLGA7, GOLGA7B, GPAA1, GPD1, GPD1L, GPD2, GPR37, GTF2A1, GTF2A1L, GTF2A2, GTF2B, GTF2E1, GTF2E2,
GTF2F1, GTF2F2, GTF2H1, GTF2H2, GTF2H3, GTF2H4, GTF2H5, HCFC1, HDAC1, HDAC10, HDAC11, HDAC2, HDAC3, HDAC4, HDAC5, HDAC6, HDAC7, HDAC8, HDAC9, HINT1, IKBKB, IKBKG, ING2, ING3, ING4,
ING5, INO80, INO80B, INO80C, INO80E, INSR, INTS1, INTS10, INTS11, INTS12, INTS2, INTS3, INTS4, INTS5, INTS6, INTS7, INTS8, INTS9, IRS1, ITPR1, JADE1, JADE2, JADE3, JARID2, KANSL1,
KANSL1L, KANSL2, KANSL3, KAT14, KAT2A, KAT2B, KAT5, KAT6A, KAT6B, KAT7, KAT8, KBTBD11, KBTBD12, KBTBD13, KBTBD2, KBTBD3, KBTBD4, KBTBD6, KBTBD7, KBTBD8, KCTD10, KCTD13, KCTD17, KCTD2, KCTD5,
KDM6A, KEAP1, KGD4, KLHDC7A, KLHDC7B, KLHDC8A, KLHL1, KLHL10, KLHL11, KLHL12, KLHL13, KLHL14, KLHL15, KLHL17, KLHL18, KLHL2, KLHL20, KLHL21, KLHL22, KLHL23, KLHL24, KLHL25, KLHL26, KLHL27, KLHL28,
KLHL29, KLHL3, KLHL30, KLHL31, KLHL32, KLHL33, KLHL34, KLHL36, KLHL38, KLHL4, KLHL40, KLHL41, KLHL42, KLHL5, KLHL7, KLHL8, KLHL9, KMT2A, KMT2C, KMT2D, KMT2E, KRTCAP2, LAS1L, LEO1, LMO7,
MAD2L2, MAGT1, MAP3K5, MAP3K7, MARCHF6, MAT2A, MAT2B, MAX, MBD2, MBD3, MBIP, MCCC1, MCCC2, MCM3, MCRS1, MEAF6, MED1, MED10, MED11, MED12, MED14, MED17, MED18, MED20, MED21,
MED24, MED27, MED30, MED31, MED4, MED6, MED7, MEN1, METTL1, METTL14, METTL3, MGA, MIB2, MIDEAS, MLL4, MMS19, MNAT1, MORF4L1, MORF4L2, MPHOSPH8, MPPH, MRGBP, MSL1, MSL2, MSL3,
MT-CYB, MT-ND1, MT-ND2, MT-ND3, MT-ND4, MT-ND4L, MT-ND5, MTA2, MTF2, MTOR, MYO6, NAA10, NAA11, NAA15, NAA16, NAA20, NAA25, NAA30, NAA35, NAA38, NAT16, NCF1, NCF2, NCF4, NCK1,
NCOA6, NCOR2, NDUA7, NDUFA1, NDUFA10, NDUFA11, NDUFA12, NDUFA13, NDUFA2, NDUFA3, NDUFA5, NDUFA6, NDUFA7, NDUFA8, NDUFA9, NDUFAB1, NDUFAF1, NDUFB1, NDUFB10, NDUFB11, NDUFB2, NDUFB3, NDUFB4, NDUFB5, NDUFB6,
NDUFB7, NDUFB8, NDUFB9, NDUFC1, NDUFC2, NDUFS1, NDUFS2, NDUFS3, NDUFS4, NDUFS5, NDUFS6, NDUFS7, NDUFS8, NDUFV1, NDUFV2, NDUFV3, NEDD4, NEK10, NFRKB, NME8, NOX1, NOX3, NOX4, NOXA1, NOXO1,
NRBF2, NRIP1, ODAD1, OGDH, OGDHL, OGT, ORMDL1, ORMDL2, ORMDL3, OS9, OSTC, OTULIN, P4HA1, P4HB, PAF1, PAGR1, PAXIP1, PCGF2, PCGF6, PDHA1, PDHA2, PDHB, PDHX, PDK1, PDK2,
PDSS1, PDSS2, PELP1, PEX2, PFKFB1, PFKL, PFKM, PGGT1B, PHC1, PHC2, PHC3, PHF12, PHF20, PHF21A, PHKA1, PHKA2, PHKB, PHKG1, PHKG2, PIAS4, PIGK, PIGS, PIGT, PIGU, PIGV,
PIK3C2A, PIK3C2B, PIK3C2G, PIK3C3, PIK3CA, PIK3CB, PIK3CD, PIK3CG, PIK3R1, PIK3R2, PIK3R3, PIK3R4, PIK3R5, PLN, PLRG1, PMPCB, POLA1, POLA2, POLD1, POLD3, POLD4, POLE, POLE2, POLE3, POLE4,
POLG, POLR1A, POLR1B, POLR1C, POLR1D, POLR1E, POLR1F, POLR1G, POLR1H, POLR2A, POLR2B, POLR2C, POLR2D, POLR2E, POLR2F, POLR2G, POLR2H, POLR2I, POLR2J, POLR2J2, POLR2J3, POLR2K, POLR2L, POLR2M, POLR3A,
POLR3B, POLR3C, POLR3D, POLR3E, POLR3F, POLR3G, POLR3GL, POLR3H, POLR3K, PPARGC1A, PPP1CA, PPP1CB, PPP1CC, PPP1R10, PPP1R11, PPP1R12A, PPP1R15A, PPP1R15B, PPP1R2, PPP1R3B, PPP2CA, PPP2CB, PPP2R1A, PPP2R2A, PPP2R2B,
PPP2R2C, PPP2R2D, PPP2R3A, PPP2R3B, PPP2R5A, PPP2R5B, PPP2R5C, PPP2R5D, PPP2R5E, PPP3CA, PPP3CB, PPP3R1, PPP4C, PPP4R1, PPP4R2, PPP4R3B, PPP4R4, PRDM4, PRIM1, PRKAA1, PRKAA2, PRKAB1, PRKAB2, PRKACA, PRKACB,
PRKAG1, PRKAG2, PRKAG3, PRKAR1A, PRKAR1B, PRKAR2A, PRKAR2B, PRKN, PRMT5, PRPF31, PRPS2, PRPSAP2, PTAR1, PTPA, PYCARD, PYDC1, RABGGTA, RABGGTB, RAD18, RB1CC1, RBBP4, RBBP5, RBBP7, RBCK1, RBX1,
RCHY1, RECQL5, RERE, REV3L, RGS11, RGS6, RGS7, RGS9, RING1, RIPK1, RIPK3, RNF11, RNF14, RNF144A, RNF144B, RNF168, RNF19A, RNF19B, RNF2, RNF20, RNF216, RNF217, RNF222, RNF31, RNF4,
RNF40, RNF7, RNF8, RPAP2, RPN1, RPN2, RPRD1A, RPRD1B, RPRD2, RRM1, RRM2, RRM2B, RTF1, RUVBL1, RUVBL2, SAE1, SALL2, SAP130, SAP18, SAP30, SAP30L, SATB2, SDHA, SDHB, SDHC,
SDHD, SEL1L, SENP3, SESN2, SETD1A, SETD1B, SGF29, SHARPIN, SHOC2, SIN3A, SIN3B, SINHCAF, SKIC8, SKP1, SKP2, SLC9A1, SMURF2, SNX4, SPCS1, SPCS2, SPCS3, SPOP, SPOPL, SPTLC1, SPTLC2,
SPTLC3, SPTSSA, SPTSSB, STK38, STT3A, STT3B, STUB1, SUCLG2, SUDS3, SUGT1, SUPT20H, SUPT3H, SUPT7L, SUZ12, SYVN1, TADA1, TADA2A, TADA2B, TADA3, TAF1, TAF10, TAF11, TAF12, TAF13, TAF1L,
TAF2, TAF3, TAF4, TAF4B, TAF5, TAF5L, TAF6, TAF6L, TAF7, TAF7L, TAF8, TAF9, TAF9B, TBL1Y, TBP, TBPL1, TCEA1, TENT2, TERT, TEX10, TFPT, TGFBR1, TGFBR2, TICAM1, TNFAIP1,
TOPORS, TOX4, TPR, TRAF2, TRAF7, TRERF1, TRMT6, TRMT61A, TRMT61B, TRPC4AP, TRRAP, TSEN2, TSEN34, TSEN54, TSPAN17, TUSC3, UBA2, UBE2A, UBE2B, UBE2C, UBE2D1, UBE2D2, UBE2E1, UBE2I, UBE2J2,
UBE2L3, UBE2N, UBE2S, UBE2U, UBE2V1, UBE2V2, UBE4A, UBE4B, UBR1, UBR2, UBR3, UCHL5, UQCR10, UQCRB, UQCRC1, UQCRC2, UQCRFS1, UQCRQ, URI1, USP22, USP33, USP34, USP47, USP51, VAC14,
VHL, VHLL, WDR4, WDR5, WDR75, WDR82, WDR93, WTAP, WWP1, WWP2, YEATS2, YEATS4, YY1, ZDHHC9, ZER1, ZNF217, ZNF335, ZNF541, ZNF768, ZYG11A, ZYG11B, ZZZ3
